DDC-AS1
Homo sapiens, Enrichr library lncHUB lncRNA Co-Expression

Set type: genes whose expression correlates most with the named gene across public RNA-seq samples
Resource: https://amp.pharm.mssm.edu/lnchub/

Genes (100):
- AKAIN1 (A-kinase anchor inhibitor 1)
- AMPD2 (adenosine monophosphate deaminase 2)
- ANKRD60 (ankyrin repeat domain 60)
- APLP1 (amyloid beta precursor like protein 1)
- ATP1A3 (ATPase Na+/K+ transporting subunit alpha 3)
- BEX1 (brain expressed X-linked 1)
- BSCL2 (BSCL2 lipid droplet biogenesis associated, seipin)
- CAMK4 (calcium/calmodulin dependent protein kinase IV)
- CDH18 (cadherin 18)
- CDK5R2 (cyclin dependent kinase 5 regulatory subunit 2)
- CELF3 (CUGBP Elav-like family member 3)
- CELF6 (CUGBP Elav-like family member 6)
- CFAP20 (cilia and flagella associated protein 20)
- CHGA (chromogranin A)
- CHGB (chromogranin B)
- CHRFAM7A (CHRNA7 (exons 5-10) and FAM7A (exons A-E) fusion)
- CHRNA3 (cholinergic receptor nicotinic alpha 3 subunit)
- CHRNA7 (cholinergic receptor nicotinic alpha 7 subunit)
- CHRNB2 (cholinergic receptor nicotinic beta 2 subunit)
- CHRNB4 (cholinergic receptor nicotinic beta 4 subunit)
- CLSTN3 (calsyntenin 3)
- CPLX2 (complexin 2)
- CYB561 (cytochrome b561)
- DBH (dopamine beta-hydroxylase)
- DDC (dopa decarboxylase)
- DGKK (diacylglycerol kinase kappa)
- DLK1 (delta like non-canonical Notch ligand 1)
- DRD2 (dopamine receptor D2)
- DRGX (dorsal root ganglia homeobox)
- DUSP26 (dual specificity phosphatase 26)
- DYNC1I1 (dynein cytoplasmic 1 intermediate chain 1)
- EEF1A2 (eukaryotic translation elongation factor 1 alpha 2)
- EGFLAM (EGF like, fibronectin type III and laminin G domains)
- EML5 (EMAP like 5)
- FAIM2 (Fas apoptotic inhibitory molecule 2)
- FAM163A (family with sequence similarity 163 member A)
- FAM163B (family with sequence similarity 163 member B)
- GCH1 (GTP cyclohydrolase 1)
- GNG4 (G protein subunit gamma 4)
- GPRASP1 (G protein-coupled receptor associated sorting protein 1)
- GPRASP2 (G protein-coupled receptor associated sorting protein 2)
- HAND2 (heart and neural crest derivatives expressed 2)
- HCN1 (hyperpolarization activated cyclic nucleotide gated potassium channel 1)
- HNRNPUL2-BSCL2 (HNRNPUL2-BSCL2 readthrough (NMD candidate))
- HTATSF1 (HIV-1 Tat specific factor 1)
- INA (internexin neuronal intermediate filament protein alpha)
- INSM1 (INSM transcriptional repressor 1)
- INSM2 (INSM transcriptional repressor 2)
- KCNG4 (potassium voltage-gated channel modifier subfamily G member 4)
- KCNK9 (potassium two pore domain channel subfamily K member 9)
- L1CAM (L1 cell adhesion molecule)
- MAB21L1 (mab-21 like 1)
- MAB21L2 (mab-21 like 2)
- MARCHF11 (membrane associated ring-CH-type finger 11)
- MARCHF4 (membrane associated ring-CH-type finger 4)
- MRAP2 (melanocortin 2 receptor accessory protein 2)
- NEUROD4 (neuronal differentiation 4)
- PAK3 (p21 (RAC1) activated kinase 3)
- PCBP3 (poly(rC) binding protein 3)
- PDZD8 (PDZ domain containing 8)
- PGAP4 (post-GPI attachment to proteins GalNAc transferase 4)
- PHOX2A (paired like homeobox 2A)
- PHOX2B (paired like homeobox 2B)
- PLCXD3 (phosphatidylinositol specific phospholipase C X domain containing 3)
- PRLHR (prolactin releasing hormone receptor)
- PROKR1 (prokineticin receptor 1)
- PTPRN (protein tyrosine phosphatase receptor type N)
- PTPRN2 (protein tyrosine phosphatase receptor type N2)
- QDPR (quinoid dihydropteridine reductase)
- RAB3C (RAB3C, member RAS oncogene family)
- RALYL (RALY RNA binding protein like)
- RGS4 (regulator of G protein signaling 4)
- RIMBP2 (RIMS binding protein 2)
- RTL1 (retrotransposon Gag like 1)
- SCG2 (secretogranin II)
- SCG5 (secretogranin V)
- SEZ6L2 (seizure related 6 homolog like 2)
- SHF (Src homology 2 domain containing F)
- SLC10A4 (solute carrier family 10 member 4)
- SLC18A1 (solute carrier family 18 member A1)
- SLC18A2 (solute carrier family 18 member A2)
- SLC24A2 (solute carrier family 24 member 2)
- SLC31A1 (solute carrier family 31 member 1)
- SLC35D3 (solute carrier family 35 member D3)
- SLC6A2 (solute carrier family 6 member 2)
- SLC7A14 (solute carrier family 7 member 14)
- ST8SIA3 (ST8 alpha-N-acetyl-neuraminide alpha-2,8-sialyltransferase 3)
- STMN2 (stathmin 2)
- SYP (synaptophysin)
- SYT2 (synaptotagmin 2)
- SYT4 (synaptotagmin 4)
- SYT5 (synaptotagmin 5)
- TBX20 (T-box transcription factor 20)
- TCEAL7 (transcription elongation factor A like 7)
- TH (tyrosine hydroxylase)
- TMEM130 (transmembrane protein 130)
- TMEM179 (transmembrane protein 179)
- TMOD1 (tropomodulin 1)
- TTC8 (tetratricopeptide repeat domain 8)
- UNC5A (unc-5 netrin receptor A)
